PEX16
Homo sapiens, miEAA, miRTarBase mature

microRNAs (11):
hsa-miR-6752-3p, hsa-miR-3189-5p, hsa-miR-7106-3p, hsa-miR-6887-3p, hsa-miR-4758-3p, hsa-miR-7113-3p, hsa-miR-1913, hsa-miR-324-3p, hsa-miR-5699-5p, hsa-miR-124-3p, hsa-miR-4286
